Organism: Sus scrofa
Source: Gene Ontology annotations
Aspect: molecular function
Further genes annotated only to more specific terms: 326
Evidence codes: IBA biological aspect of ancestor; IDA direct assay; IEA electronic annotation; ISS sequence or structural similarity; TAS traceable author statement

Genes annotated directly (11):
- ADAM10 (ADAM metallopeptidase domain 10): enables, ISS; IEA
- ADAM17 (ADAM metallopeptidase domain 17): enables, IEA; ISS
- CASP3 (caspase 3): enables, IEA; ISS
- CD46 (CD46 molecule): enables, IDA PMID:9029106
- CELA2 (chymotrypsin like elastase 2): enables, ISS
- CTSB (cathepsin B): enables, ISS
- CTSH (cathepsin H): enables, ISS; IEA
- CTSV (cathepsin V): enables, ISS
- F9 (coagulation factor IX): enables, IEA; ISS
- NCSTN (nicastrin): contributes to, IEA
- NLN (neurolysin): enables, TAS PMID:9182559; IEA

Genes annotated directly: enables, IEA (46):
CLPP, MMP2, PIDD1, ADAMTS15, FURIN, CASP6, ADAMTS5, ZMPSTE24, PARL, REN, ADAMTS13, PCSK9, MMP1, ACE, MMP13, SHH, ELANE, HTRA3, PAPPA, CORIN, ACE2, RCE1, PCSK1, PSEN1, ADAM7,
NAPSA, F2, TRABD2B, IDE, CPNE1, MBTPS1, MMP8, ECE1, CAPN7, ADAMTS20, KLK13, MMP3, ATG4B, CTSD, MMP14, MMP7, FAP, PCSK6, ADAMTS3, BACE1, MMP9

Genes annotated directly: enables, IBA (5):
A0A286ZS34 IMMP1L PLG PSMB11 PSMB7

Genes annotated directly: enables, IBA; IEA (4):
- IMMP2L (inner mitochondrial membrane peptidase subunit 2)
- JMJD7 (jumonji domain containing 7)
- MALT1 (MALT1 paracaspase)
- TPP1 (tripeptidyl peptidase 1)

Shown not to apply (2):
- HGF (hepatocyte growth factor): enables, IBA
- MST1 (macrophage stimulating 1): enables, IBA

GO term: endopeptidase activity
Catalysis of the hydrolysis of internal, alpha-peptide bonds in a polypeptide chain.
Identifier: GO:0004175
Parent terms: is a peptidase activity
Child terms with annotated genes: aspartic-type endopeptidase activity (41); cysteine-type endopeptidase activity (70); metalloendopeptidase activity (109); serine-type endopeptidase activity (163); threonine-type endopeptidase activity (8); signal peptidase activity (5)
